Organism: Homo sapiens
Source: Enrichr library Rummagene kinases
Set type: gene sets mined from supplementary tables of open-access papers
Resource: https://rummagene.com/

Genes (584):
ABTB2, IL17RA, ZBTB4, SLC4A1, PSG4, CAP1, CYB5R3, IFI27L1, SCARB2, SMC5, ANK3, CREBBP, NDRG2, SLC2A12, NCOR1, PLAC8, IL22RA2, IQGAP1, LPIN2, TGFB1, LAMB2, IGDCC3, GLT8D1, GCFC2, SPATA20,
NGRN, PSG8, SEMA6A, TUT7, SNAP29, SNX24, SECISBP2L, TIGAR, ITGB2, FCGR2A, RALBP1, IP6K2, NEO1, UBXN7, LPCAT2, ADCY3, TMTC1, PAPPA, LRBA, ARFGEF1, TM4SF1, CEACAM5, RMC1, TREML2, PLB1,
APOD, FCGR2C, CLSTN3, ADCY7, BGN, PSTPIP2, MFAP5, AXL, HMGB2, IGFBP4, CD81, CCP110, SKP2, GRN, P4HA2, PIK3C2B, ITFG1, MORC2, P3H2, WDHD1, RGS5, VPS45, THOP1, AP1AR, ECPAS,
NAV1, CNIH4, TREM1, DEPTOR, TMEM254, CYP4V2, USF3, LAYN, UPK1B, ALAS2, CGB2, CHURC1, DPT, PDE9A, ERBIN, D2HGDH, PLA2G2A, LAPTM5, CLDN5, MYL12B, NPDC1, STRBP, SLC7A2, TBC1D5, ABCA7,
CENPP, BLOC1S4, MAP1LC3B2, TSGA10, FTL, ANKRD65, PML, INMT, CALU, PSG6, SAT1, STRIP2, PGM5, OPN3, GDE1, FKBP15, C1GALT1, SLC6A4, EP300, SLC52A3, C2CD2, PARD3, GRB2, IRS1, SLC38A1,
PRDX1, NUB1, TGOLN2, SVEP1, MAN2A1, TBCEL, MKNK2, MRAS, DHRS7, NECTIN2, PKP1, PDXDC2P, MTCL2, CDCP1, IL16, CD320, BPTF, CSGALNACT1, PDXDC1, DDB1, DNAJC16, CRYBG1, CAB39L, DDI2, BAZ1B,
VWF, CAST, WNK1, DUSP6, PITPNM2, APOL3, SEMA4B, PPARGC1B, KMO, ZNF99, MGAT1, SLC11A2, EPB41L5, HBB, IFI27L2, RPL18A, PLAGL1, ARHGEF16, DDX1, JMY, RASGEF1B, EXOSC6, RSPH10B, CTTNBP2NL, GRTP1,
FGD3, ACKR3, CRTC3, ADGRE5, CRYBG2, BCL2L11, SMAGP, CHSY1, DOCK7, TFDP2, TXNDC5, SLC6A15, FSTL1, ANXA3, LMBRD1, PRKCSH, CD74, CEP350, TBC1D8, COPA, EXOC2, ZFP1, SH3BP5, OPHN1, VEGFA,
SH3BGRL2, HDLBP, RCBTB2, GUCA2A, CGB5, IGF2R, CNOT8, CDC5L, PRKX, F2RL1, CHMP4C, KNSTRN, SLC39A6, PTGFR, CEACAM6, EPB41, CGB7, PNKD, SMPDL3A, HMG20B, TPT1, TBC1D23, TNFSF12-TNFSF13, BMAL1, ZNF462,
NIN, GNAI2, TBC1D12, HMGN2, IFI27, ZDHHC20, RTN4, POLR1A, RRM1, CXCL16, PRKD3, CXXC5, SLC37A1, VAT1, SLC1A2, DNAJC15, KANK3, PSG9, CLIP1, GAL3ST4, SETD7, TMEM43, DNAJC27, ACOT2, TRAPPC14,
SUSD1, PALM2AKAP2, MED13L, NFASC, PPL, DOCK1, ATXN7L3B, SULF2, ALDH5A1, MS4A6E, CGN, AOC1, RIPK2, IL4R, TAF8, TOP2A, LGALS3, NAGLU, CHD4, ARRB2, RABEP1, NEDD4L, ALOX5AP, GBGT1, MINK1,
PTGER2, APOL2, METRNL, LRCH3, CAMK4, L1TD1, BCKDHB, SLC17A5, TM2D3, PSG3, CBLB, SLC22A3, ADI1, GALNT1, THNSL2, COIL, LONP1, PPP1R9B, LHB, FZR1, ING4, IMPA2, LRP2, CBLL1, FCGR2B,
SEMA4C, FHL1, AFG1L, PDE4DIP, MYO5B, SPTBN2, HS6ST2, SMAD9, LY96, SPRY4, STARD5, PSMD5, PRRC2C, PACSIN2, ARMC10, NFE2L3, TYMP, SLC39A14, MAP3K15, ERO1B, GPX3, ZNF107, EFS, GNPDA1, USP46,
CD55, EGLN2, DNAH11, TMEM170A, SLC7A7, PARP8, C1QB, APOL4, SLC13A4, TSG101, ARHGAP42, FAM124B, ATF7IP2, RNF144A, TMX4, TEKTIP1, ABCB1, XRCC5, LYNX1-SLURP2, AFG3L2, AFF1, MANBA, ACP2, MGAT5, SLC35A1,
PEG10, SCAP, GPNMB, NCKIPSD, ERC1, GPX1, EIF4G2, CD44, ANAPC4, CGB8, PSG7, RAB27A, C1QBP, CPSF2, ASB2, ZNF667, CSF3R, COBL, RBM22, IRF8, CDH3, MAP7D2, PREX1, SNCA, NR1D2,
DCXR, PLBD1, UGDH, SERPINE2, NHERF2, METTL21C, FAM20B, DPPA4, PCDHGA11, PRSS12, FAM234B, GAS2L3, WASHC5, MS4A6A, NLGN1, ASNSD1, GLE1, TPT1P8, ANO2, LAMA3, SLC6A9, PHLPP2, ADGRE2, ZNF208, SACK1B,
PHOSPHO1, CITED4, PTPRF, PROK1, APOL1, MOSPD2, TIMP1, PCMTD2, FICD, PTN, CBLL2, DERL3, PIP5K1B, DIP2B, SLC49A4, SLC7A8, DNAJB11, ADAM17, PSMD1, CCSER2, CGB3, TCN2, CLCN3, SEL1L3, NCSTN,
PDIA6, ABCD3, MED1, BRD7, SELENOW, ATXN2, PSG1, LPCAT3, CGB1, MPP1, TANC2, PPDPF, RAB29, SLC7A4, SLC40A1, NOP56, KCTD15, SPRY2, MME, CPM, CDCA7, CEACAM1, CERCAM, ATF7IP, KIF21A,
AP3S1, MAPRE3, ZNF729, SOBP, SRGN, PPIL2, MYO1D, LYNX1, FDFT1, DPYSL2, AP3M1, ZNF76, CTBS, CISD2, PRICKLE1, UGGT1, AP3B1, RIN2, CDH1, MFSD12, MFNG, EMC1, EFEMP1, ATP6AP2, C1QA,
HOXB2, PLEKHG3, YY1, PARP12, HACD2, ASCC3, CREB3L2, SLC26A2, ASXL2, PHF3, ERP44, PRKY, TBCD, CDON, POSTN, VASH1, MXRA7, BNIPL, ARMH4, BCLAF1, TPRA1, PPIL3, SNX25, APOOL, HBD,
LGMN, CCPG1, QSER1, MFHAS1, MCEE, NDUFA6, SHTN1, GCC2, COL17A1, EPHB2, IDO2, NUP85, SEC11C, CEACAM7, IL33R, KISS1, SPCS1, PARP9, LDLRAP1, KIF14, NPC1, GALNT11, HPSE, CMAS, CEP68,
MSR1, HACD3, MRPS27, TMEM144, FZD7, MPP7, RSU1, MFGE8, TLR2, MASTL, MYL12A, EMD, ETFDH, POGK, ACOT1, MAP1LC3B, AGPAT5, SLC36A4, ARNT2, USP9X, UXS1, PDIA3, ICOSLG, KIAA0319, SDC1,
MYO9A, GPR153, ADARB1, KAZN, ANGPTL4, ZNF691, SMC3, SLC27A2, LAPTM4A, ZFP36, PCYOX1, NT5DC3, BCAM, SETD2, NOTCH3, PQBP1, ABI3BP, CLEC1A, PITPNA, ADAMTS6, VXN, TTC21B, TENT5C, CSTA, KLHL6,
MBD5, TNFSF12, ZNF91, RSPH10B2, TOP2B, WDR91, GPX7, ST18, DERL2

Set: PMC4404591-13059 2015 627 MOESM4 ESM.xls-Directional Genes-ENSG00000000938 FGR
Study: PMC4404591
